Organism: Homo sapiens
Source: Enrichr library HuBMAP ASCT plus B augmented w RNAseq Coexpression
Set type: marker genes of a cell type
Resource: https://hubmapconsortium.github.io/ccf-asct-reporter/

Genes (103):
ADGRE3, ADGRG3, APOBEC3A, AQP9, BPI, C5AR1, CAMP, CD14, CD300LB, CD300LF, CEACAM3, CEACAM4, CEACAM8, CLC, CLEC12A, CLEC4D, CLEC7A, CMTM2, CSF3R, CTSS, CXCR1, CXCR2, CXCR2P1, CYP4F3, DAPP1,
DEFA1, DEFA1B, DEFA3, DEFA4, FCER1G, FCGR3A, FCGR3B, FCN1, FFAR2, FGR, FOLR3, FPR1, FPR2, GP9, HBB, HBM, HCAR2, HCAR3, HCK, HK3, HLA-E, IGSF6, IL18RAP, IL1R2, ITGAM,
JAML, KCNE3, LCN2, LILRA1, LILRA2, LILRA3, LILRA5, LILRB2, LRG1, LRRC25, LTF, LYZ, MCEMP1, MEFV, MGAM, MMP8, MNDA, MPEG1, MXD1, MYO1F, NCF1, NCF1B, NCF1C, NCF2, NCF4,
NFAM1, P2RY13, PADI4, PDZK1IP1, PF4, PGLYRP1, PPBP, PTAFR, RETN, RGS18, RNASE2, S100A12, S100A8, S100A9, SIGLEC5, SIGLEC7, SIGLEC9, SIRPB2, SLC11A1, STEAP4, STOM, TLR2, TLR8, TNFSF10, TREM1,
TREML1, TYROBP, VNN2

Gene list: Myelocyte (id:431)
